ubiquitin activating enzyme activity
Candida albicans SC5314, Gene Ontology annotations

Catalysis of the reaction: E1 + ubiquitin + ATP--> E1-ubiquitin + AMP + PPi, where the E1-ubiquitin linkage is a thioester bond between the C-terminal glycine of Ub and a sulfhydryl side group of an E1 cysteine residue. This is the first step in a cascade of reactions in which ubiquitin is ultimately added to a protein substrate.

Identifier: GO:0004839
Parent terms: is a ubiquitin-like modifier activating enzyme activity
Aspect: molecular function
Evidence codes: IBA biological aspect of ancestor

Genes annotated directly (1):
- UBA1 (E1 ubiquitin-activating protein): enables, IBA
